# Malaria

Organism: Homo sapiens
Source: Enrichr library Rare Diseases AutoRIF ARCHS4 Predictions
Set type: genes associated with a disease
Resource: https://amp.pharm.mssm.edu/geneshot/

Genes (200):
ABCD1, ACP2, ACSL1, ACSM5, ADH1A, ADORA2A, AGXT, AMBP, AMPD3, ANGPTL3, APOA5, APOC1, APOC2, APOC4-APOC2, ARAP1, ARG1, ARHGEF10L, ARHGEF11, ASGR2, ATF5, BCL3, C1QA, C1QC, C2, C3AR1,
C4BPA, C8A, C8B, CAPG, CCR1, CCR5, CCRL2, CD14, CD163, CD274, CD4, CD40, CD68, CEBPB, CFB, CHMP4B, CPB2, CREG1, CTSA, CTSB, CTSD, CTSH, CTSZ, CXCL16, CYBA,
CYP27A1, CYP2C8, CYP2C9, DHX58, DPYS, EFHD2, EHD1, EMILIN2, EPHX1, F9, FCGRT, FLVCR2, FTCD, FTL, FURIN, GAA, GAK, GBP2, GLYCTK, GPR84, GRAMD1A, GRINA, GRN, HAO1, HCK,
HELZ2, HPR, HSD17B6, ICAM1, IER3, IFI30, IFNGR2, IL10RA, IL13RA1, IL1RN, IRAK2, IRF5, ITIH1, ITIH4, KNG1, LACTB, LAMP1, LAP3, LGALS9, LGMN, LILRB1, LILRB2, LILRB4, LITAF, MAN2B1,
MAPKAPK2, MAT1A, MBL2, METRNL, MGAT1, MMP19, MMP9, MOB3C, MSC, MYO9B, NAGLU, NFKB1, NFKB2, NFKBIE, NINJ1, NPL, NR1H3, NR1I2, NUCB1, OGFR, ORM1, ORM2, OSCAR, OSGIN1, OTC,
PAH, PARP10, PARP12, PCK2, PFKFB3, PIK3AP1, PIK3R5, PILRA, PIM3, PLAUR, PLEKHM2, PLEKHO2, PLG, POR, PRKCD, PROC, PSAP, PTPN1, RAB20, RAB35, RAB5C, RAB7B, RELB, RHOG, RNF19B,
RP5-966M1.6, RXRA, SAA4, SBNO2, SDF4, SDS, SECTM1, SELENOP, SERPINA1, SERPINA4, SERPINC1, SIGLEC1, SIGLEC9, SIRPA, SLAMF7, SLC15A3, SLC22A1, SLC22A7, SLC2A2, SLC2A6, SLC43A2, SLCO2B1, SOCS3, SPHK1, SPI1,
SPSB1, SQOR, SRC, STAB1, STK40, TAP1, TCIRG1, TICAM1, TMBIM1, TMEM127, TMEM176A, TNFAIP2, TNFRSF14, TNFRSF1B, TNIP1, TOM1, TRAF1, TRIM25, TYMP, UGT1A4, UNC93B1, VASP, VTN, XXBAC-BPG116M5.17, ZC3H12A
